microRNA set: cellular response to light stimulus (GO:0071482)
Species: Homo sapiens
Database: miEAA, GO Annotations indirect mature

microRNAs (46):
hsa-miR-505-3p, hsa-miR-21-5p, hsa-miR-6807-5p, hsa-miR-4709-5p, hsa-miR-204-5p, hsa-miR-4714-3p, hsa-miR-362-3p, hsa-miR-190a-3p, hsa-miR-3924, hsa-miR-5683, hsa-miR-619-5p, hsa-miR-4789-3p, hsa-miR-603, hsa-miR-509-3p, hsa-miR-4684-5p, hsa-miR-5006-3p, hsa-miR-1245b-3p, hsa-miR-4755-5p, hsa-miR-8485, hsa-miR-623, hsa-miR-4789-5p, hsa-miR-329-3p, hsa-miR-3675-3p, hsa-miR-421, hsa-miR-1261,
hsa-miR-136-3p, hsa-miR-3133, hsa-miR-1277-5p, hsa-miR-7151-5p, hsa-miR-6889-3p, hsa-miR-26b-5p, hsa-miR-424-3p, hsa-miR-183-5p, hsa-miR-335-5p, hsa-miR-4778-3p, hsa-miR-4252, hsa-miR-6875-3p, hsa-miR-4438, hsa-miR-3941, hsa-miR-1248, hsa-miR-186-5p, hsa-miR-6884-3p, hsa-miR-211-5p, hsa-miR-7151-3p, hsa-miR-5011-5p, hsa-miR-146a-5p
